Organism: Rattus norvegicus
Source: miEAA, KEGG mature

microRNAs (3):
rno-miR-212-3p, rno-miR-132-3p, rno-miR-23b-3p

microRNA set: Linoleic acid metabolism
